Disease: Griscelli syndrome type 2
Species: Rattus norvegicus
Database: Alliance of Genome Resources disease annotations
Description: A Griscelli syndrome characterized by silvery gray sheen of the hair, hypopigmentation of the skin and immunodeficiency with or without neurologic impairment that has material basis in mutation in the RAB27A gene on chromosome 15q21.3.
Identifier: DOID:0060833
Synonyms: Griscelli-Prunieras syndrome type 2; Griscelli-Pruniéras syndrome type 2; Griscelli syndrome with hemophagocytic syndrome; GS2; hypopigmentation-immunodeficiency with or without neurologic impairment syndrome; PAID syndrome
Parent terms: is a Griscelli syndrome
Evidence codes: IEA electronic annotation

Associated genes (1):
- Rab27a (RAB27A, member RAS oncogene family): implicated via orthology, IEA based on RAB27A (Hsa)
